Organism: Homo sapiens
Source: miEAA, NPInter mature

microRNAs (1):
- hsa-miR-106a-3p

microRNA set: RP11-877E17.2
